Organism: Homo sapiens
Source: ChEA3 tissue library, liver
Content: genes co-expressed with the factor in samples of this tissue

Co-expressed genes (300):
SPATA31D1, VCX3A, SPATA31B1P, RP11-738O11.13, RP11-589M2.1, RP11-510M2.4, RP11-510M2.8, H1-7, MTCYBP29, TEX13B, MTND4P4, GUSBP10, DKKL1P1, HOMER2P1, MTND4P5, RP11-305B6.1, CTC-457E21.10, TEX13C, BNIP3P34, OR7H1P, RP13-492C18.2, DEFB116, RP11-548K12.13, RP11-1217F2.19, RP11-775L16.1,
GM2AP2, RP11-1217F2.21, MTCO3P4, VCX3B, DEFB115, TMEM132B, PERM1, TAC3, GS1-600G8.4, GPR88, RP11-1217F2.18, RP11-1E11.1, RTN4RL2, ZNF804A, GPR162, GPC5, SFPQP1, RLN3, VCX, TRHR, IQCF6, AC097499.2, CTD-2547E10.3, AC107083.1, U82695.5,
LSP1P3, KRTAP20-4, LENEP, CTC-260E6.9, MYH1, TEX13D, AC008155.2, RP1-228P16.7, DUXA, RP4-803A2.1, H2BC20P, DNAAF19, C1QTNF12, EIF4BP1, MTCYBP5, AC119403.1, IGHVII-40-1, NBPF3, AC008074.5, RP11-190A12.7, FAM187A, LILRA4, RP11-1217F2.22, CU104787.1, AP000357.4,
PRL, TXNDC2, BNIP3P31, CDK2AP1, MTND5P7, MTND1P29, UPK1A, RP11-261C10.8, RPS3AP12, CCL3P1, KRTAP19-4, SETP8, ATXN3L, CHEK2P2, HNRNPA1P1, OR10G3, RP11-19N8.6, LYLDT1, GRXCR2, NDUFS5P3, CTD-2193P3.1, RP11-40H19.1, SNRPCP2, ELOCP32, RP11-686D22.2,
RP3-401D24.1, ENSAP3, OR52R1, SQSTM1P1, GS1-466O4.3, OR4A40P, RP11-192B18.1, OR4K3, RP11-183K14.1, TRBV22-1, C10orf120, AC062016.3, RNASE8, CLPTM1LP1, RP11-15J23.1, PHKG1P4, OR4C10P, TRBV7-1, OR4C45, RP11-474C8.3, CTD-2062O1.1, CTC-499B15.1, RP11-252C24.2, RP11-305A4.5, NXT1P1,
LL22NC03-23C6.12, RP11-90P16.2, CST9LP1, VN1R17P, RP5-884C9.3, RP11-35D5.4, OR4A50P, RP11-700F16.2, RP11-617O8.1, NDUFA12P1, LL22NC03-24A12.8, NUP58P1, OR4C48P, RPL7P54, RPS3AP30, RP1-8B22.2, BNIP3P22, PIGPP3, CYCSP44, CT47A12, RP11-655G22.2, FRG2MP, SPATA31D4, SPATA31D3, SPO11,
AC092638.2, OR10K2, RFC5P1, DUX4L51, PGAM1P13, RANP5, HMGB1P28, RP11-68L18.2, UQCRC2P1, COX6CP11, PRAMEF30P, AC008694.3, ZNF736P1Y, RP11-398A8.1, NRBF2P3, RP1-199H16.6, MAGEA7P, RP11-606M12.1, RPEP3, CTD-2325K12.1, KRT18P56, KYNUP2, RP11-781E19.1, AC018880.1, OR5J1P,
OR52P2P, RP1-197J16.1, ELOCP3, OR10G8, OR2A25, RPS15AP3, RP11-386B1.1, RP11-780M14.1, ADPRHL1, OR10G7, TOMM22P6, SPOCD1, RP11-113D6.9, ATF1P1, DPRXP7, YBX2, AHCYP4, RP1-21P18.1, EEF1B2P8, RP11-329N22.2, RP11-521P1.1, RP11-128A6.3, RP4-680D5.4, NPPA, RP11-580J4.1,
EIF4A1P8, ARF4P1, OR5H8, TRAV24, RP11-421K23.1, MTND5P6, SUMO2P13, ACTR3P3, LARP6, RARRES2P6, RPSAP7, TEDDM2P, MAGEB3, CTB-60E11.11, SSX14P, RPS10P21, AC007394.3, AC006033.22, CTC-523E23.10, IGKV1D-43, CTD-2324A24.2, VCY, VCY1B, MRPS16P2, BBOF1,
RP11-798K23.5, DPPA5P2, SPATA45, LEUTX, ATP5F1AP4, AC241377.1, TSPEAR, DGKI, RP11-216P16.7, REC114, IGHVIII-47-1, RP11-138H8.4, RP11-59H1.1, ARL2BPP6, DEFB117, H2BW1, TTC4P1, RP11-83M16.1, RARRES2P10, BAGE2, LRRC37A15P, RP3-382I10.2, HMGB1P19, ELK3, AC005740.4,
RP11-435F17.1, NAP1L4P2, TECPR2, AC008984.6, HIGD2B, HOXB7, TRAV20, CRIP1P3, CTAG1B, GAPDHP15, RP5-903E17.2, MARK2P4, RP11-69M1.3, RP1-34B20.4, RP11-353J17.3, PLEKHO1, NMD3P1, IFNWP5, AC018634.9, RP11-486O13.5, RPL23AP88, RP11-956A19.1, CNIH3, TRBV14, MYH2,
MYO18B, CLUHP4, KASH5, RP11-507D14.4, SYCE1, GOLGA2P3Y, PLEKHG4, RP11-736I10.2, GCNT2P1, ZNF519P1, U47924.6, RP11-89K11.1, SGIP1, RP3-340B19.2, LRP12, TSPAN2, HERC2P4, DNASE1L2, SLX4, LIMS3, VN1R87P, RP11-215P8.1, AC006499.2, CTAGE1, ILK

Transcription factor: SOX30 (SRY-box transcription factor 30)
